Enteropathy-Associated T-Cell Lymphoma
Rattus norvegicus, Rat Genome Database disease ontology annotations

A primary peripheral T-cell lymphoma in the gastrointestinal tract, most often in the jejunum, associated with a history of CELIAC DISEASE or other gastrointestinal diseases.

Identifier: DOID:9003745
Synonyms: Enteropathy-Associated T-Cell Lymphomas
Parent terms: is a T-cell non-Hodgkin lymphoma; is a small intestine lymphoma
Evidence codes: ISO sequence orthology

Genes annotated directly (2):
- Setd2 (SET domain containing 2, histone lysine methyltransferase): ISO PMID:27600764
- Stat5b (signal transducer and activator of transcription 5B): ISO from CTD PMID:29200404
